GO term: response to nutrient levels
Species: Xenopus tropicalis
Database: Gene Ontology annotations
Description: Any process that results in a change in state or activity of a cell or an organism (in terms of movement, secretion, enzyme production, gene expression, etc.) as a result of a stimulus reflecting the presence, absence, or concentration of nutrients.
Identifier: GO:0031667
Parent terms: is a response to stimulus
Child terms with annotated genes: response to dietary excess (1); response to nutrient (5); cellular response to nutrient levels (56); regulation of appetite (10); response to starvation (63)
Aspect: biological process
Evidence codes: IBA biological aspect of ancestor; IEA electronic annotation

Genes annotated directly (1):
- atg7 (autophagy related 7): acts upstream of or within, IEA

Genes annotated directly: involved in, IBA (9):
- alb (albumin)
- gc (group-specific component (vitamin D binding protein))
- gh2 (growth hormone 2)
- LOC100497196 (prolactin)
- LOC100498019 (prolactin)
- LOC101732409 (serum albumin)
- LOC101732943 (serum albumin 2)
- prl (prolactin, gene 1)
- prl.2 (prolactin, gene 2)

Further genes annotated to more specific terms (72):
- asns (asparagine synthetase (glutamine-hydrolyzing))
- atg14 (autophagy related 14)
- atg5 (autophagy related 5)
- bcas3 (breast carcinoma amplified sequence 3)
- bckdhb (branched chain keto acid dehydrogenase E1, beta polypeptide)
- becn1 (beclin 1, autophagy related)
- bglap (bone gamma-carboxyglutamate protein)
- bglap2 (bone gamma-carboxyglutamate (gla) protein (osteocalcin) 2)
- cartpt (CART prepropeptide)
- cartptl (CART prepropeptide like)
- cdyl2 (chromodomain Y like 2)
- eif2ak4 (eukaryotic translation initiation factor 2 alpha kinase 4)
- eif2s1 (eukaryotic translation initiation factor 2 subunit alpha)
- flcn (folliculin)
- foxo1 (forkhead box O1)
- foxo3 (forkhead box O3)
- gabarap (GABA(A) receptor-associated protein)
- gabarapl1 (GABA(A) receptor-associated protein like 1)
- gabarapl2 (GABA(A) receptor-associated protein like 2)
- gcn1 (GCN1, eIF2 alpha kinase activator homolog)
- gdf15 (growth differentiation factor 15)
- gip (gastric inhibitory polypeptide)
- hcrt (hypocretin (orexin) neuropeptide precursor)
- htr4 (5-hydroxytryptamine (serotonin) receptor 4, G protein-coupled)
- impact (impact RWD domain protein)
- jmy (junction mediating and regulatory protein, p53 cofactor)
- kics2 (chromosome 12 open reading frame 66KICSTOR subunit 2)
- lamp2 (lysosomal-associated membrane protein 2)
- lep (leptin)
- LOC100492550 (cocaine- and amphetamine-regulated transcript protein)
- LOC100496229 (microtubule-associated proteins 1A/1B light chain 3C)
- LOC116406645 (cocaine- and amphetamine-regulated transcript protein-like)
- LOC116406646 (cocaine- and amphetamine-regulated transcript protein-like)
- map1lc3a (microtubule associated protein 1 light chain 3 alpha)
- map1lc3b (microtubule associated protein 1 light chain 3 beta)
- map1lc3c (microtubule associated protein 1 light chain 3 gamma)
- MGC145330 (uncharacterized protein MGC145330)
- mios (missing oocyte, meiosis regulator, homolog)
- nprl2 (NPR2 like, GATOR1 complex subunit)
- nprl3 (NPR3-like, GATOR1 complex subunit)
- pak1 (p21 protein (Cdc42/Rac)-activated kinase 1)
- pak2 (p21 protein (Cdc42/Rac)-activated kinase 2)
- pak3 (p21 protein (Cdc42/Rac)-activated kinase 3)
- pak4 (p21 protein (Cdc42/Rac)-activated kinase 4)
- pak6 (p21 protein (Cdc42/Rac)-activated kinase 6)
- pck1 (phosphoenolpyruvate carboxykinase 1)
- pck2 (phosphoenolpyruvate carboxykinase 2 (mitochondrial))
- postn (periostin, osteoblast specific factor)
- prkag1 (protein kinase, AMP-activated, gamma 1 non-catalytic subunit)
- prkag2 (protein kinase, AMP-activated, gamma 2 non-catalytic subunit)
- prkag3 (protein kinase, AMP-activated, gamma 3 non-catalytic subunit)
- prmt1 (protein arginine methyltransferase 1)
- pter (phosphotriesterase related)
- rnf152 (ring finger protein 152)
- rptor (regulatory associated protein of MTOR, complex 1)
- rraga (Ras-related GTP binding A)
- rragc (Ras related GTP binding C)
- rragd (Ras related GTP binding D)
- samtor (S-adenosylmethionine sensor upstream of mTORC1)
- seh1l (SEH1 like nucleoporin)
- sesn1 (sestrin 1)
- sesn2 (sestrin 2)
- sesn3 (sestrin 3)
- stk35 (serine/threonine kinase 35)
- ulk1 (unc-51 like autophagy activating kinase 1)
- ulk2 (unc-51 like autophagy activating kinase 2)
- ulk3 (unc-51 like kinase 3)
- vps41 (VPS41, HOPS complex subunit)
- wdr24 (WD repeat domain 24)
- wdr45b (WD repeat domain 45B)
- wdr59 (WD repeat domain 59)
- xpr1 (xenotropic and polytropic retrovirus receptor 1)
